Organism: Mus musculus
Source: Gene Ontology annotations
Aspect: biological process
Evidence codes: IBA biological aspect of ancestor; IDA direct assay; IEA electronic annotation; IGI genetic interaction; IMP mutant phenotype; ISO sequence orthology

Genes annotated directly (17):
- Snca (synuclein, alpha): acts upstream of or within, IMP PMID:10707987; IMP PMID:12388586 | involved in, IBA
- Crhbp (corticotropin releasing hormone binding protein): involved in, IDA PMID:12895416
- Adora2a (adenosine A2a receptor): acts upstream of or within, IGI with Th PMID:12538862 | involved in, IBA
- Crh (corticotropin releasing hormone): involved in, ISO; IEA
- Th (tyrosine hydroxylase): acts upstream of or within, IMP PMID:12604788; IMP PMID:15317940 | involved in, IBA
- Drd1 (dopamine receptor D1): acts upstream of or within, IMP PMID:16908842
- Aph1c (aph1 homolog C, gamma secretase subunit): acts upstream of or within, IGI with Aph1b (occurs in brain) PMID:18626010
- Park7 (Parkinson disease (autosomal recessive, early onset) 7): acts upstream of or within, IMP PMID:15799973
- Prkn (parkin RBR E3 ubiquitin protein ligase): acts upstream of or within, IMP PMID:12915482
- Comt (catechol-O-methyltransferase): acts upstream of or within, IMP PMID:17881525
- Drd3 (dopamine receptor D3): involved in, IEA
- Rasd2 (RASD family, member 2): involved in, IMP PMID:18035555; IMP PMID:18845937
- Drd4 (dopamine receptor D4): involved in, ISO
- Drd2 (dopamine receptor D2): involved in, IEA
- Aph1b (aph1 homolog B, gamma secretase subunit): acts upstream of or within, IGI with Aph1c (occurs in brain) PMID:18626010
- Cdk5 (cyclin dependent kinase 5): acts upstream of or within, IMP PMID:14769920
- Drd5 (dopamine receptor D5): involved in, IEA

Further genes annotated to more specific terms (2):
Slc6a2 Slc6a3

GO term: synaptic transmission, dopaminergic
The vesicular release of dopamine. from a presynapse, across a chemical synapse, the subsequent activation of dopamine receptors at the postsynapse of a target cell (neuron, muscle, or secretory cell) and the effects of this activation on the postsynaptic membrane potential and ionic composition of the postsynaptic cytosol. This process encompasses both spontaneous and evoked release of neurotransmitter and all parts of synaptic vesicle exocytosis. Evoked transmission starts with the arrival of an action potential at the presynapse.
Identifier: GO:0001963
Synonyms: dopaminergic synaptic transmission
Parent terms: is a chemical synaptic transmission
Child terms with annotated genes: dopamine uptake involved in synaptic transmission (4)
